# regulation of transcriptional activity by pml

Organism: Homo sapiens
Source: Harmonizome dataset Biocarta Pathways
Set type: pathway
Association: protein-pathway associations from curated pathways
Measurement: association by literature curation

Genes (11):
- PAX3 (paired box 3)
- TP53 (tumor protein p53)
- UBE2I (ubiquitin conjugating enzyme E2 I)
- RB1 (RB transcriptional corepressor 1)
- SIRT1 (sirtuin 1)
- SP100 (SP100 nuclear body protein)
- CREBBP (CREB binding lysine acetyltransferase)
- DAXX (death domain associated protein)
- PRAM1 (PML-RARA regulated adaptor molecule 1)
- SUMO1 (small ubiquitin like modifier 1)
- PML (PML nuclear body scaffold)

Link: http://cgap.nci.nih.gov/Pathways/BioCarta/h_pmlPathway
